Organism: Homo sapiens
Source: Harmonizome dataset CCLE Cell Line Gene Expression Profiles
Set type: cell line
Association: gene-cell line associations by differential expression of gene across cell lines
Measurement: gene expression by microarray

High expression (242):
TFDP3, FLJ45513, CFLAR-AS1, MAEA, SSX1, PCDHB3, POFUT4, SPATA4, CEP250, ZBED11, LRRC63, CRYBA1, OLAH, ADORA2B, WDR1, NPFFR2, LOC339975, SHISA2, PPME1, RAD21L1, LOC100506272, FILIP1, ASB5, ZNF766, UBE2K,
SPANXA2-OT1, ARL5B, PPP1R3C, GAGE1, LRRC46, NOCT, MMP1, LOC441601, GTSF1, DUSP3, PXDNL, LOC151760, ZNF470, PFDN1, ARL10, SPATA31D1, REDIC1, IPO7, BCKDK, LECT2, MAPRE1, ZC3HAV1L, SLC25A21, ATG10, EIF6,
TUBA3C, CRYZL1, ZSCAN5A, NF2, MGC45800, DSCR8, PSMD1, ILK, NAA11, IFTAP, VCL, EFHB, TRIM5, TMEM14B, CCDC85B, TLCD5, MRFAP1, FBXL21P, TMEM234, DNAH8, COPB1, AKNAD1, LINC00470, PWP1, MGARP,
BNIP3, DSN1, ZCCHC4, MAPK7, CSDC2, TMA16, FITM2, SMARCAL1, SPCS3, RALBP1, FGF1, CHST7, CEP89, SULT1C4, RNF17, STEAP1B, TUBG1, IGF2BP1, MICA, TLR6, ALKBH8, MYL12B, CC2D2A, CEP135, TMEM220,
TUBB6, SCOC, NDC80, SFR1, ELMOD1, TCF21, LOC257396, DCAF4L2, FRG1, PVR, TPGS2, NAF1, RSU1, UFSP2, C8orf48, MAT1A, LINC00189, SLC30A8, MAMDC2, C5orf58, ITGB1BP1, FBXO36, LRRC20, BCAR1, VEZT,
RNF25, SH3RF1, SS18, PICSAR, ANAPC10, RBPMS, BTG4, FZD2, ZNF329, ABCE1, CECR7, ERBIN, LVRN, CCDC148, VSTM1, CTPS1, PEMT, LOC643923, CTBP1-DT, ZNF415, FMR1NB, AURKAIP1, TAF1B, LOC401442, CAPZB,
PCDHB8, B9D1, FUNDC1, FBXL5, ZC2HC1B, FLCN, DSTNP2, PSMD13, BTF3P11, RBBP9, EGLN1, RIC8A, CRIPAK, WNT5B, IKBIP, CYP1B1-AS1, C2CD3, ADGRE1, CFAP300, CPA1, DVL1, CDR2, MYL12A, LOC100130938, ING2,
GYPE, ESF1, MANBAL, NLGN4X, JMJD6, GID4, TGFB1I1, BOK, HCFC1R1, ERLIN1, KBTBD4, MAGEC2, LYRM2, NDUFC1, FAHD1, MYL9, MARCHF4, EEF1AKMT2, TRIM58, TAF9, CARD18, PDLIM7, PPP4R3C, TYMS, C1D,
CPA4, CCDC86, TRNP1, ZBTB37, HOATZ, PTTG3P, ERCC6L, DYNLL1, RPAP3, GCG, UBASH3B, CENPI, CMC2, DDX53, CPED1, TSPAN2, PHF20, PDCD5, DERL2, NOL7, SSX3, NUDT13, YWHAB, MTFP1, C11ORF48,
SERTAD4-AS1, MTCP1, TTI1, DYNLRB1, SHKBP1, MCFD2, DAGLB, DRG2, XIRP2, SOAT1, ZNF876P, LOC339166, ANGPTL4, DAPK3, CA3, CHAF1B, SMG9

Low expression (169):
PYCR1, SH3YL1, CCDC158, C1QTNF1, SLC45A4, RCBTB2, HOXD4, TP53I13, SPATA13, COX6C, PIK3R6, RNF175, FBXO39, HDAC4, MARCKSL1, NPHP4, PTPN18, INTS14, CEPT1, NMB, LOC100506016, DDIT4L, PER2, EIF4A2, LYRM9,
TMEM51-AS1, FAM81B, PTCD3, LPL, RASSF9, PIGN, FNTA, TRAPPC6A, ABHD15, SFTA3, ADAMTSL5, SAV1, TBL1XR1, SPIC, MAU2, DKK2, KRT23, RIMOC1, IMMP2L, NISCH, FRAT2, TRAPPC14, RNF135, TBCK, XPNPEP3,
LOC100506834, DVL3, DMRT3, CPNE5, A2ML1, GPR173, JCHAIN, KLHL24, ADPRH, OPRK1, CD28, CNTN4, MARCHF10, TMEM190, APOBEC3A, CIB4, NEFM, TRAV27, CD40LG, ZKSCAN1, GPR50, PRDX2, LOC400958, NYAP2, CD86,
POU2F3, ZNF497, LRRC2, PCSK1, VWA8, SLC39A4, NGFR, C1orf56, LINC00326, HPYR1, HMGB3, DPP7, BRD1, FLJ39080, COPG1, PRR5, USP20, F10, NEXMIF, SP6, ZNF148, IQCH, OVOL3, COX5B, TFEC,
MGC27345, HTR5A, USP19, ATP1B2, VPS8, RALGPS1, FBN3, JAKMIP3, ISM1, FAM120A, ACRBP, ZNF862, CCN4, LTBP3, PRMT2IP, CCR1, ATG14, DYDC1, DCAF12, IPCEF1, LOC200772, MAGEA8, DLG3, UCP2, COX19,
LOC100287015, SHANK1, NDUFB5, TMEM176B, ABCB6, TMEM108, LINS1, MYOZ3, BTNL9, IRF7, MAST3, SLC33A2, ZNRF4, SETD6, ACO2, RPL15, KRT19P2, ALPK1, ETV7, RGN, ZNF385B, FCHSD1, NR4A1, PRAMEF12, AOC4P,
R3HDM4, RAB42, WIF1, SUSD6, GAPDHS, ACHE, DPP8, SEC16A, FBXW4P1, DROSHA, PAH, H1-6, PPP1R13B, LINC00494, LOC100128176, SPAG6, COPE, ZNF592, PLD6

Gene list: HLF
hepatic leukemia factor. This gene encodes a member of the proline and acidic-rich (PAR) protein family, a subset of the bZIP transcription factors. The encoded protein forms homodimers or heterodimers with other PAR family members and binds sequence-specific promoter elements to activate transcription. Chromosomal translocations fusing portions of this gene with the E2A gene cause a subset of childhood B-lineage acute lymphoid leukemias. Alternatively spliced transcript variants have been described, but their biological validity has not been determined. [provided by RefSeq, Jul 2008] (NCBI Entrez Gene Database, 3131)
